UNC119 (Homo sapiens): relations recorded in MSigDB transcription factor motif sets

UNC119 has its expression controlled by EGR1; EGR2; EGR3; GTF2A1; GTF2A2; LEF1; MAZ; MYOD1; NHLH1; REPIN1; SF1.